Organism: Mus musculus
Source: Enrichr library MGI Mammalian Phenotype 2017
Set type: genes associated with a phenotype

Genes (27):
- Erbb3 (erb-b2 receptor tyrosine kinase 3)
- Chn1 (chimerin 1)
- Hoxa10 (homeobox A10)
- Uncx (UNC homeobox)
- Plxna4 (plexin A4)
- Glrb (glycine receptor, beta subunit)
- Gfra1 (glial cell line derived neurotrophic factor family receptor alpha 1)
- Rnd3 (Rho family GTPase 3)
- Dll3 (delta like canonical Notch ligand 3)
- Hoxb8 (homeobox B8)
- Vcl (vinculin)
- Gdnf (glial cell line derived neurotrophic factor)
- Nrg1 (neuregulin 1)
- Hgs (HGF-regulated tyrosine kinase substrate)
- Tbx18 (T-box18)
- Sox10 (SRY (sex determining region Y)-box 10)
- Nrarp (Notch-regulated ankyrin repeat protein)
- Large1 (LARGE xylosyl- and glucuronyltransferase 1)
- Nrp1 (neuropilin 1)
- Mecom (MDS1 and EVI1 complex locus)
- Usp14 (ubiquitin specific peptidase 14)
- Hoxd10 (homeobox D10)
- Alpl (alkaline phosphatase, liver/bone/kidney)
- Dll1 (delta like canonical Notch ligand 1)
- Sema3a (sema domain, immunoglobulin domain (Ig), short basic domain, secreted, (semaphorin) 3A)
- Cacna2d2 (calcium channel, voltage-dependent, alpha 2/delta subunit 2)
- Smad1 (SMAD family member 1)

Gene list: MP:0001077 abnormal spinal nerve morphology
